Cep72
Mus musculus, miEAA, miRTarBase mature

microRNAs (4):
- mmu-miR-298-5p
- mmu-miR-709
- mmu-miR-31-5p
- mmu-miR-1967
